Organism: Dictyostelium discoideum
Source: Gene Ontology annotations
Aspect: molecular function
Evidence codes: IEA electronic annotation

Genes annotated directly: enables, IEA (4):
- DDB_G0271374 (hypothetical protein)
- DDB_G0272807 (hypothetical protein)
- DDB_G0273949 (hypothetical protein)
- DDB_G0290085 (hypothetical protein)

GO term: glycerophosphodiester phosphodiesterase activity
Catalysis of the reaction: a glycerophosphodiester + H2O = an alcohol + sn-glycerol 3-phosphate.
Identifier: GO:0008889
Parent terms: is a phosphoric diester hydrolase activity
